histone H2BS36 kinase activity (GO:0140823)
Homo sapiens, miEAA, GO Annotations indirect mature

microRNAs (60):
hsa-miR-148b-3p, hsa-miR-9-5p, hsa-miR-519c-3p, hsa-miR-561-3p, hsa-miR-4657, hsa-miR-101-3p, hsa-miR-301a-3p, hsa-miR-195-5p, hsa-miR-3666, hsa-miR-424-5p, hsa-miR-1-5p, hsa-miR-15a-5p, hsa-miR-4781-3p, hsa-miR-19b-3p, hsa-miR-548e-5p, hsa-miR-6833-5p, hsa-miR-582-5p, hsa-miR-567, hsa-miR-4491, hsa-miR-16-5p, hsa-miR-4638-3p, hsa-miR-520d-5p, hsa-miR-128-3p, hsa-miR-519a-3p, hsa-miR-30a-5p,
hsa-miR-19a-3p, hsa-miR-1298-5p, hsa-miR-3690, hsa-miR-26b-5p, hsa-miR-497-5p, hsa-miR-519b-3p, hsa-miR-26a-5p, hsa-miR-16-2-3p, hsa-miR-8063, hsa-miR-3190-3p, hsa-miR-195-3p, hsa-miR-15b-5p, hsa-miR-607, hsa-miR-652-3p, hsa-miR-301b-3p, hsa-miR-33a-5p, hsa-miR-4698, hsa-miR-299-3p, hsa-miR-487a-3p, hsa-miR-6838-5p, hsa-miR-454-3p, hsa-miR-3149, hsa-miR-524-5p, hsa-miR-297, hsa-miR-451b,
hsa-miR-3613-5p, hsa-miR-29b-3p, hsa-miR-4295, hsa-miR-130b-3p, hsa-miR-137-3p, hsa-miR-154-3p, hsa-miR-30e-5p, hsa-miR-1305, hsa-miR-130a-3p, hsa-miR-675-3p
